Organism: Gallus gallus
Source: Gene Ontology annotations
Aspect: cellular component
Evidence codes: IEA electronic annotation

Genes annotated directly (4):
- LRP2 (LDL receptor related protein 2): located in, IEA
- CTSD (cathepsin D): is active in, IEA
- PTPN1 (protein tyrosine phosphatase non-receptor type 1): is active in, IEA
- CD63 (CD63 molecule): located in, IEA

Further genes annotated to more specific terms (2):
OVAL, PDLIM4

GO term: endosome lumen
The volume enclosed by the membrane of an endosome.
Identifier: GO:0031904
Parent terms: is a intracellular organelle lumen; part of endosome
Child terms with annotated genes: early endosome lumen (2); recycling endosome lumen (1)
